Puromycin Aminonucleoside Nephrosis
Homo sapiens, Rat Genome Database disease ontology annotations

An experimental model of human minimal change disease (MCD) and focal segmental glomerulosclerosis (FSGS) generated by the dosing of rats with puromycin aminonucleoside. The resulting disease features proteinuria and podocyte ultrastructural changes.

Identifier: DOID:9006832
Synonyms: PAN; PAN nephrosis
Parent terms: is a nephrosis; is a Podocyte Diseases
Evidence codes: ISO sequence orthology

Genes annotated directly (14):
- ACTR2 (actin related protein 2): ISO PMID:19617259
- XDH (xanthine dehydrogenase): treatment, ISO PMID:26121320
- AGT (angiotensinogen): ISO PMID:8446257
- ACE (angiotensin I converting enzyme): treatment, ISO PMID:3392211
- NPHS1 (NPHS1 adhesion molecule, nephrin): ISO PMID:21876538
- ACMSD (aminocarboxymuconate semialdehyde decarboxylase): ISO PMID:16711654
- PODXL (podocalyxin like): ISO PMID:19684413; ISO PMID:3976840
- PAK2 (p21 (RAC1) activated kinase 2): ISO PMID:20071462
- CTTN (cortactin): ISO PMID:19684413
- MMP2 (matrix metallopeptidase 2): ISO PMID:9175058
- FAS (Fas cell surface death receptor): ISO PMID:16152783
- APOE (apolipoprotein E): ISO PMID:8413767
- BAIAP2 (BAR/IMD domain containing adaptor protein 2): ISO PMID:17569780
- REN (renin): ISO PMID:8446257
